# Cardiomyopathy due to anthracyclines

Organism: Homo sapiens
Source: Enrichr library Rare Diseases GeneRIF ARCHS4 Predictions
Set type: genes associated with a disease
Resource: https://www.ncbi.nlm.nih.gov/gene/about-generif

Genes (200):
ABCD1, ABHD12, ACADVL, ACP2, ACP5, ACSL1, ACTN2, ADAP2, AMPD3, ANXA11, AP5B1, AQP9, ARAP1, ARHGAP10, ARHGAP31, ARHGEF11, ASAH1, ATP13A3, B4GALT5, BCL3, C1QA, C1QC, C3AR1, C5AR1, CAPG,
CCL2, CCR1, CCR5, CCRL2, CD14, CD163, CD274, CD68, CD81, CEBPB, CHMP4B, CHST11, CLEC5A, CMKLR1, CREG1, CSF1R, CTSB, CTSD, CTSL, CTSZ, CXCL16, CYBB, CYFIP1, CYP1B1, CYP27A1,
DENND5A, DNASE1L1, DOCK4, DRAM1, EHBP1L1, EHD1, EHD4, EMILIN2, ENG, FAM20C, FCER1G, FCGRT, FLII, FLVCR2, FOLR2, FOSL2, FPR3, FTH1, FTL, FUCA1, GAA, GM2A, GNS, GPR84, GRINA,
GRN, HCK, HEXB, HMOX1, HSPB7, ICAM1, IER3, IFI30, IFNGR2, IGF2R, IL13RA1, IL1RN, IRAK2, KCNK13, KCNN4, KIF1C, LACTB, LAMP1, LGMN, LHFPL2, LILRB2, LILRB4, LILRB5, MAFG, MAN2B1,
MAP2K3, MAP7D1, MAPKAPK2, MAPKAPK3, METRNL, MFN2, MGAT1, MMP14, MMP19, MMP9, MOB3C, MSC, MYO9B, MYOZ2, NCF2, NFKB2, NIBAN1, NINJ1, NPC2, NPL, NR1H3, NUCB1, OGDH, OGFR, OSCAR,
OSGIN1, PACSIN2, PDE4DIP, PDGFB, PFKFB3, PI4K2A, PIK3R5, PILRA, PIM3, PLA2G7, PLAUR, PLEKHM2, PLEKHO2, PLXND1, POPDC2, PPIF, PSAP, PVR, PXDC1, RAB20, RAB35, RAB5C, RAB7B, RAPGEF1, RELB,
RHOQ, RNASE1, RNF19B, RYR2, SBNO2, SCN5A, SDF4, SERPINB8, SIGLEC1, SIGLEC9, SIRPA, SLAMF8, SLC15A3, SLC16A3, SLC2A6, SLC43A2, SLC43A3, SLC49A3, SPHK1, SPSB1, SQOR, SQSTM1, SRC, SRXN1, STAB1,
TBC1D2, TICAM1, TMBIM1, TMEM127, TMEM51, TMEM63B, TNFAIP2, TNFRSF1B, TNIP1, TOM1, TPCN1, TPRA1, TREM2, TRIM25, TRIP10, TSPAN4, TYMP, TYROBP, UNC93B1, VASP, VSIG4, XIRP1, ZC3H12A, ZDHHC5, ZNF710
